Organism: Caenorhabditis elegans
Source: WormBase anatomy annotations

Genes expressed here (3):
- hcp-3 (Histone H3-like centromeric protein hcp-3): uncertain, WBPaper00005281
- elt-6 (Transcription factor elt-6): WBPaper00004833
- egl-18 (Putative transcription factor egl-18): WBPaper00004833

Structure: ABalpppapppp
embryonic cell
Identifier: WBbt:0005942
Parent terms: is a apoptotic cell; is a embryonic cell
